# positive regulation of establishment of bipolar cell polarity regulating cell shape

Organism: Candidozyma auris
Source: Gene Ontology annotations
Aspect: biological process
Evidence codes: IEA electronic annotation

Any process that increases the rate, frequency or extent of the establishment of bipolar cell polarity that regulates the shape of a cell.

Genes annotated directly (1):
- B9J08_003868: acts upstream of or within, IEA

Identifier: GO:0061161
Parent terms: is a regulation of establishment of bipolar cell polarity regulating cell shape; is a positive regulation of establishment of bipolar cell polarity; is a positive regulation of establishment or maintenance of bipolar cell polarity regulating cell shape
